Organism: Xenopus tropicalis
Source: Gene Ontology annotations
Aspect: molecular function
Evidence codes: IBA biological aspect of ancestor; IEA electronic annotation

Genes annotated directly (3):
- nsd2 (nuclear receptor binding SET domain protein 2): enables, IEA
- smyd3 (SET and MYND domain containing 3): enables, IBA
- nsd1 (nuclear receptor binding SET domain protein 1): enables, IEA

GO term: histone H3K36 dimethyltransferase activity
Catalysis of the reaction: L-lysyl36-[histone H3] + 2 S-adenosyl-L-methionine = 2 H+ + N6,N6-dimethyl-L-lysyl36-[histone H3] + 2 S-adenosyl-L-homocysteine. This reaction is the successive addition of two methyl groups to the lysine residue at position 36 of histone H3, producing histone H3K36me2.
Identifier: GO:0140954
Synonyms: histone H3K36 dimethylase activity; histone H3K36 mono/dimethylase activity; histone lysine N-dimethyltransferase activity (H3-K36 specific)
Parent terms: is a histone H3K36 methyltransferase activity
